Organism: Homo sapiens
Source: miEAA, GO Annotations indirect mature

microRNAs (74):
- hsa-miR-1-3p
- hsa-miR-106b-3p
- hsa-miR-10a-5p
- hsa-miR-1207-5p
- hsa-miR-1255a
- hsa-miR-1255b-5p
- hsa-miR-125a-5p
- hsa-miR-1266-3p
- hsa-miR-140-3p
- hsa-miR-149-5p
- hsa-miR-15a-5p
- hsa-miR-16-5p
- hsa-miR-193b-3p
- hsa-miR-195-5p
- hsa-miR-1976
- hsa-miR-206
- hsa-miR-2116-5p
- hsa-miR-22-5p
- hsa-miR-26a-5p
- hsa-miR-26b-3p
- hsa-miR-30a-5p
- hsa-miR-30c-1-3p
- hsa-miR-30c-2-3p
- hsa-miR-30c-5p
- hsa-miR-3202
- hsa-miR-320a-3p
- hsa-miR-320b
- hsa-miR-331-3p
- hsa-miR-3616-3p
- hsa-miR-3622a-5p
- hsa-miR-383-3p
- hsa-miR-432-3p
- hsa-miR-4436b-3p
- hsa-miR-4468
- hsa-miR-4476
- hsa-miR-4533
- hsa-miR-4632-5p
- hsa-miR-4677-5p
- hsa-miR-4717-5p
- hsa-miR-4719
- hsa-miR-4722-3p
- hsa-miR-4736
- hsa-miR-4763-3p
- hsa-miR-483-3p
- hsa-miR-484
- hsa-miR-5004-3p
- hsa-miR-5008-5p
- hsa-miR-564
- hsa-miR-578
- hsa-miR-582-5p
- hsa-miR-593-5p
- hsa-miR-6081
- hsa-miR-6089
- hsa-miR-615-3p
- hsa-miR-649
- hsa-miR-6727-3p
- hsa-miR-6731-5p
- hsa-miR-6735-5p
- hsa-miR-6744-5p
- hsa-miR-6747-3p
- hsa-miR-6755-5p
- hsa-miR-6788-5p
- hsa-miR-6871-5p
- hsa-miR-6876-5p
- hsa-miR-6878-5p
- hsa-miR-6879-5p
- hsa-miR-7150
- hsa-miR-7153-3p
- hsa-miR-7515
- hsa-miR-767-5p
- hsa-miR-7843-5p
- hsa-miR-8085
- hsa-miR-873-5p
- hsa-miR-92a-3p

microRNA set: glyceraldehyde-3-phosphate biosynthetic process (GO:0046166)
